Gene list: BL5784 (WDR44)
Species: Homo sapiens
Database: Harmonizome dataset NURSA Protein Complexes
Set type: protein complex
Association: protein-protein complex associations by identification of protein in complex recovered using IP-MS
Measurement: protein complex by immuno-precipitation followed by mass spectrometry

Genes (59):
- WTAP (WT1 associated protein)
- SEPTIN9 (septin 9)
- JAKMIP2 (janus kinase and microtubule interacting protein 2)
- RAB11A (RAB11A, member RAS oncogene family)
- CNOT1 (CCR4-NOT transcription complex subunit 1)
- UBA52 (ubiquitin A-52 residue ribosomal protein fusion product 1)
- MED30 (mediator complex subunit 30)
- ALYREF (Aly/REF export factor)
- TUBB6 (tubulin beta 6 class V)
- HSP90AB1 (heat shock protein 90 alpha family class B member 1)
- HECTD3 (HECT domain E3 ubiquitin protein ligase 3)
- CNOT2 (CCR4-NOT transcription complex subunit 2)
- LMNA (lamin A/C)
- RPS18 (ribosomal protein S18)
- HSPA5 (heat shock protein family A (Hsp70) member 5)
- HSPA1B (heat shock protein family A (Hsp70) member 1B)
- LRRC8B (leucine rich repeat containing 8 VRAC subunit B)
- TUBB (tubulin beta class I)
- TUBB2A (tubulin beta 2A class IIa)
- HSP90AA1 (heat shock protein 90 alpha family class A member 1)
- FAM218A (family with sequence similarity 218 member A)
- NPM1 (nucleophosmin 1)
- HSPA8 (heat shock protein family A (Hsp70) member 8)
- VIM (vimentin)
- WDR44 (WD repeat domain 44)
- TUBA3E (tubulin alpha 3e)
- HRNR (hornerin)
- ZC3H10 (zinc finger CCCH-type containing 10)
- HSPA2 (heat shock protein family A (Hsp70) member 2)
- DCD (dermcidin)
- TOP2A (DNA topoisomerase II alpha)
- ZC3H13 (zinc finger CCCH-type containing 13)
- RPLP0 (ribosomal protein lateral stalk subunit P0)
- H2BC10 (H2B clustered histone 10)
- EXOSC4 (exosome component 4)
- HSF2 (heat shock transcription factor 2)
- TCOF1 (treacle ribosome biogenesis factor 1)
- POLDIP3 (DNA polymerase delta interacting protein 3)
- ACTG2 (actin gamma 2, smooth muscle)
- LRRC41 (leucine rich repeat containing 41)
- PDZD8 (PDZ domain containing 8)
- NUMA1 (nuclear mitotic apparatus protein 1)
- EIF4A2 (eukaryotic translation initiation factor 4A2)
- MYH9 (myosin heavy chain 9)
- FLNA (filamin A)
- SCNN1A (sodium channel epithelial 1 subunit alpha)
- HILPDA (hypoxia inducible lipid droplet associated)
- DLST (dihydrolipoamide S-succinyltransferase)
- UBQLN4 (ubiquilin 4)
- CAPZB (capping actin protein of muscle Z-line subunit beta)
- ISYNA1 (inositol-3-phosphate synthase 1)
- HSPA6 (heat shock protein family A (Hsp70) member 6)
- CNOT7 (CCR4-NOT transcription complex subunit 7)
- C4B (complement C4B (Chido/Rodgers blood group))
- CNOT9 (CCR4-NOT transcription complex subunit 9)
- RPL13 (ribosomal protein L13)
- TRIM39 (tripartite motif containing 39)
- DDX17 (DEAD-box helicase 17)
- RAVER1 (ribonucleoprotein, PTB binding 1)
